Organism: Mus musculus
Source: Rat Genome Database disease ontology annotations
Evidence codes: IMP mutant phenotype; ISO sequence orthology

Genes annotated directly (8):
- Puf60 (poly-U binding splicing factor 60): ISO from ClinVar PMID:25741868
- Nkx2-6 (NK2 homeobox 6): ISO PMID:15649947; ISO from ClinVar PMID:25741868
- Pbx1 (pre B cell leukemia homeobox 1): IMP PMID:18723445
- Nkx2-5 (NK2 homeobox 5): ISO from ClinVar PMID:10587520
- Gata6 (GATA binding protein 6): ISO from ClinVar
- Tmem260 (transmembrane protein 260): ISO from ClinVar PMID:25741868
- Hmbs (hydroxymethylbilane synthase): ISO from ClinVar PMID:11013452
- Sema3c (sema domain, immunoglobulin domain (Ig), short basic domain, secreted, (semaphorin) 3C): ISO from CTD PMID:15548583

Further genes annotated to more specific terms (7):
- Tbl1xr1 (Tbl1x/y related 1)
- Add1 (adducin 1)
- Foxh1 (forkhead box H1)
- Gata4 (GATA binding protein 4)
- Tbx1 (T-box 1)
- Supt16 (SPT16, facilitates chromatin remodeling subunit)
- Tbx2 (T-box 2)

Disease: Persistent Truncus Arteriosus
A congenital anomaly caused by the failed development of TRUNCUS ARTERIOSUS into separate AORTA and PULMONARY ARTERY. It is characterized by a single arterial trunk that forms the outlet for both HEART VENTRICLES and gives rise to the systemic, pulmonary, and coronary arteries. It is always accompanied by a ventricular septal defect.
Identifier: DOID:9003752
Parent terms: is a Aortopulmonary Septal Defect
Child terms with annotated genes: Conotruncal Cardiac Defects (10)
